Organism: Pseudomonas aeruginosa PAO1
Source: Gene Ontology annotations
Aspect: biological process
Evidence codes: IMP mutant phenotype

Genes annotated directly (2):
- PA2780 (hypothetical protein): involved in, IMP PMID:24497189
- rsaL (regulatory protein RsaL): involved in, IMP PMID:19878323

Further genes annotated to more specific terms (14):
algU, PA0572, PA0290, PA3177, PA5487, PA4332, PA1851, PA2870, amrZ, wspR, PA1107, PA0169, PA3343, PA4843

GO term: negative regulation of cell motility
Any process that stops, prevents, or reduces the frequency, rate or extent of cell motility.
Identifier: GO:2000146
Synonyms: negative regulation of cell locomotion; negative regulation of movement of a cell
Parent terms: is a negative regulation of locomotion; is a negative regulation of cellular process; is a regulation of cell motility
Regulates: negatively regulates cell motility
Child terms with annotated genes: negative regulation of cell migration (1); negative regulation of bacterial-type flagellum-dependent cell motility (13)
